vascular associated smooth muscle contraction
Macaca mulatta, Gene Ontology annotations

A process, occurring in the vascular tissue, whereby actin/myosin complex activity generates force through ATP hydrolysis resulting in a change in smooth muscle geometry. This process is always coupled to chemo-mechanical energy conversion.

Identifier: GO:0014829
Synonyms: vascular smooth muscle contraction
Parent terms: is a smooth muscle contraction; is a vasoconstriction
Child terms with annotated genes: artery smooth muscle contraction (3); vein smooth muscle contraction (4)
Aspect: biological process
Evidence codes: IEA electronic annotation

Genes annotated directly (3):
- EDNRA (endothelin receptor type A): involved in, IEA
- EDNRB (endothelin receptor type B): involved in, IEA
- MYL9 (myosin light chain 9): involved in, IEA

Further genes annotated to more specific terms (3):
- EDN1 (endothelin 1)
- EDN2 (endothelin 2)
- EDN3 (endothelin 3)
